Organism: Homo sapiens
Source: ChEA3 tissue library, retina
Content: genes co-expressed with the factor in samples of this tissue

Co-expressed genes (300):
ZIC1 SLITRK1 CDON RALYL CCDC191 FOXI3 RPS27P25 INHCAP PPM1L AC016717.1 PLEKHG1 CARF COL25A1 ENKUR CFAP91 DCHS2 SPMIP9 RP11-1277A3.2 MEIS1 BBIP1 PLAG1 FZD3 KAT6B CLRN1 CLASP1
MAGI3 SST LRP2 PPFIA2 CRB1 CX3CR1 ICA1L IFT54 OLFM3 LAG3 ID4 RP11-517P14.7 TECTA CSPP1 FIGLA ACVR2A CLEC4F LRRC3B SSBP2 PTPRQ DCLK1 RASA2 JAKMIP2 LCA5 RUFY3
RP11-365F18.6 SYT9 ZNF608 NPY1R VEZT UNC5C FRRS1L REPS1 PTGER3 P2RY12 NKAIN2 NXPH2 LRRTM3 ELF2 ZIC5 BHLHE22 UCP3 MPDZ CA8 USP47 PCMTD1 MAP3K13 LRRIQ1 ZNF660 RASAL2
H2AZ2 COL2A1 ADGRL2 MAPK8 PCM1 POU2F1 KLHL42 ADGRB3 DLL1 CEP41 LGR5 CREB1 GALNT8 NDST3 COX20 PRSS44P GRM3 TOP2B DOP1A NLRP9P1 CAMK4 RFX3 TRDMT1 KAT6A RP11-213G2.3
TUT4 FGD4 NPY5R ARID4A ALMS1P1 SLIT2 KCNMB4 PCDHB4 KIAA0232 KIF3A FZD5 CILK1 AGO4 RAPGEF2 CEP290 KDM3B USP42 BTNL2 PAN3 RP11-274B21.1 SETD2 PTPRO RNF144A ZC3H13 PKDCC
ZNF214 SRGAP3 DCLK2 SANBR PPIG FAM13C NTRK1 RP11-478C6.6 CNTN4 THSD7A LATS1 TAS2R38 ZNF518A KMT2E PLXNC1 CADM1 PURG SALL4P7 BOD1L1 STOX2 RP11-213G2.5 CALCR DZIP3 ZNF487 SCRN3
CAPN9 RNPC3 PCLO CERKL ARHGEF26 ST18 SLC6A11 EPB41 ADGRA1 TRIM71 ARMC8 ARMC2 DCAF17 FBXO3 KMT5B KIF2A RSBN1 PTCH1 B3GALT1 TEKT2 SORCS1 ZNF317P1 C1orf21 RP11-3B12.4 VSTM2A
RP11-553K23.2 CLASP2 RP11-50E11.2 NRIP2 PGAP1 PRKRA GTF2IRD2B PLEKHA8 RGPD6 DYNC1LI1 MPHOSPH8 LRRC4C ZMYM6 MRPS31P5 KCTD16 TOX SPSB4 HERPUD2 ZNF25 PIKFYVE PIGC WDR17 ADAMTS3 NDST4 TTLL7
RUFY2 ZNF354C TRIM24 C1QTNF3-AMACR REV1 MAPK10 NCALD SENP7 RP11-159H10.1 ASTN1 KHDRBS2 HMX1 RP11-213G2.1 PLCH1 PLCL1 EPM2AIP1 RP11-524C21.1 ERC2 AC026369.1 MATR3 AF186192.5 FAM90A2P CWH43 PRPF38A NAT8
ASAH2 INPP4A PRDM13 ADH1A CCDC66 CD207 TET1 SLC35F1 TPTE2P5 RSF1 TMEM169 MTND4P3 PEX1 AC092642.1 VPS36 GOLGB1 HEY1 SAXO2 ARID4B PTF1A CADPS2 INSRR CCNA1 TTC21B SIX6
CHD7 SLC4A8 S1PR3 ZFP62 MEGF10 GNL2P1 FRMD4B AK9 PDIK1L TRHR UBXN10 CCDC175 POU3F1 DYNLT5 NR2E1 MAP2 ZBTB10 DAPL1 ZNF33A ZNF197 SUGT1 ANKRD46 CEP126 PREX2 BLTP1
PCF11 RNF38 ATXN7L3B MCHR2 OARD1 KIDINS220 SEC61A2 NCOA1 EPC2 ARG1 USP6NL IFT81 UBN2 PCDHB14 TRIM36 PRKAR2B PTAR1 FGF14 CFAP70 CLVS1 CBX3P3 DNAI1 COL6A6 GRIA1 ZDHHC17

Transcription factor: ZIC4 (Zic family zinc finger 4)
